# maintenance of root meristem identity

Organism: Arabidopsis thaliana
Source: Gene Ontology annotations
Aspect: biological process
Evidence codes: IBA biological aspect of ancestor; IDA direct assay; IEA electronic annotation; IGI genetic interaction; IMP mutant phenotype

The process in which an organism retains a population of root meristem cells, preventing the commitment of all stem cell progeny to a differentiated cell fate.

Genes annotated directly (47):
- AT2G12646 (PLATZ transcription factor family protein): involved in, IMP PMID:31801996; IBA
- AT3G01300 (Protein kinase superfamily protein): acts upstream of or within, IMP PMID:34935965
- AT3G24240 (Leucine-rich repeat receptor-like protein kinase family protein): involved in, IMP PMID:27001831; IEA
- AT3G28690 (Protein kinase superfamily protein): acts upstream of or within, IMP PMID:34935965
- AT4G26540 (Leucine-rich repeat receptor-like protein kinase family protein): involved in, IMP PMID:27001831; IEA
- AT5G15080 (Protein kinase superfamily protein): acts upstream of or within, IMP PMID:34935965
- AT5G48940 (Leucine-rich repeat transmembrane protein kinase family protein): involved in, IMP PMID:27001831; IEA
- ATCHR12 (SNF2/Brahma-type chromatin-remodeling protein CHR12): involved in, IMP PMID:23062007; IEA
- BAM3 (Leucine-rich receptor-like protein kinase family protein): involved in, IMP PMID:23569225; IMP PMID:28607033
- BARD1 (breast cancer associated RING 1): involved in, IMP PMID:25631790
- BRX (DZC (Disease resistance/zinc finger/chromosome condensation-like region) domain containing protein): involved in, IMP PMID:23569225
- CAK1AT (CDK-activating kinase 1AT): acts upstream of or within, IMP PMID:11069305
- CHR23 (homeotic protein regulator): involved in, IMP PMID:23062007; IEA
- CLE10 (CLAVATA3/ESR-RELATED 10): involved in, IDA PMID:28607033
- CLE11 (CLAVATA3/ESR-RELATED 11): involved in, IDA PMID:28607033
- CLE13 (CLAVATA3/ESR-RELATED 13): involved in, IDA PMID:28607033
- CLE14 (CLAVATA3/ESR-RELATED 14): involved in, IDA PMID:28607033
- CLE16 (CLAVATA3/ESR-RELATED 16): involved in, IDA PMID:28607033; IGI with CLE17 PMID:35519820; IBA
- CLE17 (CLAVATA3/ESR-RELATED 17): involved in, IDA PMID:28607033; IGI with CLE16 PMID:35519820; IBA
- CLE18 (CLAVATA3/ESR-RELATED 18): involved in, IDA PMID:28607033
- CLE20 (CLAVATA3/ESR-RELATED 20): involved in, IDA PMID:28607033; IBA
- CLE21 (CLAVATA3/ESR-RELATED 21): involved in, IDA PMID:28607033; IBA
- CLE22 (CLAVATA3/ESR-RELATED 22): acts upstream of or within, IMP PMID:23321419 | involved in, IBA
- CLE25 (CLAVATA3/ESR-RELATED 25): involved in, IDA PMID:28607033
- CLE26 (CLAVATA3/ESR-RELATED 26): involved in, IDA PMID:28607033
- CLE40 (CLAVATA3/ESR-RELATED 40): involved in, IDA PMID:28607033
- CLE41 (CLAVATA3/ESR-RELATED 41): involved in, IDA PMID:28607033
- CLE44 (CLAVATA3/ESR-RELATED 44): involved in, IDA PMID:28607033
- CLE45 (CLAVATA3/ESR-RELATED 45): involved in, IMP PMID:23569225; IDA PMID:28607033
- CLE8 (CLAVATA3/ESR-RELATED 8): involved in, IDA PMID:28607033
- CLE9 (CLAVATA3/ESR-RELATED 9): involved in, IDA PMID:28607033
- CLV2 (Leucine-rich repeat (LRR) family protein): involved in, IMP PMID:28607033
- CRN (Protein kinase superfamily protein): involved in, IMP PMID:28607033
- KOB1 (elongation defective 1 protein / ELD1 protein): involved in, IMP PMID:10859181
- LHW (transcription factor-like protein): acts upstream of or within, IMP PMID:17626058
- OBE1 (potyvirus VPg interacting protein (DUF1423)): acts upstream of or within, IGI with OBE2 PMID:18403411
- OBE2 (potyvirus VPg interacting protein (DUF1423)): acts upstream of or within, IGI with OBE1 PMID:18403411
- RGF1 (root meristem growth factor 1): involved in, IMP PMID:31801996
- RID2 (S-adenosyl-L-methionine-dependent methyltransferases superfamily protein): involved in, IMP PMID:14522871; IMP PMID:21401745
- RPT2a (regulatory particle AAA-ATPase 2A): acts upstream of or within, IMP PMID:15073153; IMP PMID:21784786 | involved in, IEA
- RPT2b (AAA-type ATPase family protein): acts upstream of or within, IMP PMID:21784786 | involved in, IEA
- TAA1 (uncharacterized protein): acts upstream of or within, IGI with TAR2 PMID:18394997
- TAR2 (tryptophan aminotransferase related 2): acts upstream of or within, IGI with TAA1 PMID:18394997
- UBP12 (ubiquitin-specific protease 12): involved in, IMP PMID:29339500; IEA
- UBP13 (ubiquitin-specific protease 13): involved in, IMP PMID:29339500; IEA
- WOX5 (WUSCHEL related homeobox 5): involved in, IMP PMID:25631790; IBA
- WOX7 (WUSCHEL related homeobox 7): involved in, IBA

Identifier: GO:0010078
Parent terms: is a maintenance of meristem identity; part of root morphogenesis
